MP:0006108 abnormal hindbrain development
Mus musculus, Enrichr library MGI Mammalian Phenotype 2017

Set type: genes associated with a phenotype

Genes (42):
- Apc (APC, WNT signaling pathway regulator)
- Atoh1 (atonal bHLH transcription factor 1)
- Cacna2d2 (calcium channel, voltage-dependent, alpha 2/delta subunit 2)
- Ccnf (cyclin F)
- Cecr2 (CECR2, histone acetyl-lysine reader)
- Chd1 (chromodomain helicase DNA binding protein 1)
- Cox4i1 (cytochrome c oxidase subunit 4I1)
- Crybg1 (crystallin beta-gamma domain containing 1)
- Cyp26a1 (cytochrome P450, family 26, subfamily a, polypeptide 1)
- Dlc1 (deleted in liver cancer 1)
- Dync2li1 (dynein cytoplasmic 2 light intermediate chain 1)
- Egr1 (early growth response 1)
- Egr2 (early growth response 2)
- Eprs1 (glutamyl-prolyl-tRNA synthetase 1)
- Exoc8 (exocyst complex component 8)
- Fadd (Fas associated via death domain)
- Fgfr1 (fibroblast growth factor receptor 1)
- Gbx2 (gastrulation brain homeobox 2)
- Get1 (guided entry of tail-anchored proteins factor 1)
- Gsx2 (GS homeobox 2)
- Hira (histone cell cycle regulator)
- Ift88 (intraflagellar transport 88)
- Itpr1 (inositol 1,4,5-trisphosphate receptor 1)
- Laptm4b (lysosomal-associated protein transmembrane 4B)
- Lhx1 (LIM homeobox protein 1)
- Mafb (MAF bZIP transcription factor B)
- Nobox (NOBOX oogenesis homeobox)
- Nr6a1 (nuclear receptor subfamily 6, group A, member 1)
- Numb (NUMB endocytic adaptor protein)
- Olig2 (oligodendrocyte transcription factor 2)
- Pax5 (paired box 5)
- Pik3c2a (phosphatidylinositol-4-phosphate 3-kinase catalytic subunit type 2 alpha)
- Ptpn12 (protein tyrosine phosphatase, non-receptor type 12)
- Rdh10 (retinol dehydrogenase 10 (all-trans))
- Scrib (scribbled planar cell polarity)
- Smad2 (SMAD family member 2)
- Sufu (SUFU negative regulator of hedgehog signaling)
- Tbx4 (T-box 4)
- Tgif1 (TGFB-induced factor homeobox 1)
- Tmem100 (transmembrane protein 100)
- Tulp3 (TUB like protein 3)
- Wnt1 (WNT family member 1)
